Set: nhl
Species: Homo sapiens
Database: Harmonizome dataset GeneRIF Biological Term Annotations
Set type: biological term
Association: gene-biological term associations from literature-supported statements describing functions of genes
Measurement: association by literature curation

Genes (69):
- TNF (tumor necrosis factor)
- MIR34A (microRNA 34a)
- FHIT (fragile histidine triad diadenosine triphosphatase)
- CCND1 (cyclin D1)
- ICAM1 (intercellular adhesion molecule 1)
- ATM (ATM serine/threonine kinase)
- IL10RA (interleukin 10 receptor subunit alpha)
- RB1 (RB transcriptional corepressor 1)
- HGF (hepatocyte growth factor)
- TP53 (tumor protein p53)
- CD14 (CD14 molecule)
- GSTM1 (glutathione S-transferase mu 1)
- TJP1 (tight junction protein 1)
- GSTT1 (glutathione S-transferase theta 1)
- PIM2 (Pim-2 proto-oncogene, serine/threonine kinase)
- MTHFR (methylenetetrahydrofolate reductase)
- PRRC2A (proline rich coiled-coil 2A)
- LTA (lymphotoxin alpha)
- FLT1 (fms related receptor tyrosine kinase 1)
- TGFB1 (transforming growth factor beta 1)
- TRIM2 (tripartite motif containing 2)
- IL6 (interleukin 6)
- BCL6 (BCL6 transcription repressor)
- CNR2 (cannabinoid receptor 2)
- HIF1A (hypoxia inducible factor 1 subunit alpha)
- TERC (telomerase RNA component)
- THBS1 (thrombospondin 1)
- BRAF (B-Raf proto-oncogene, serine/threonine kinase)
- ERCC2 (ERCC excision repair 2, TFIIH core complex helicase subunit)
- PLK1 (polo like kinase 1)
- BIRC5 (baculoviral IAP repeat containing 5)
- SGTA (small glutamine rich tetratricopeptide repeat co-chaperone alpha)
- IL10 (interleukin 10)
- TAP2 (transporter 2, ATP binding cassette subfamily B member)
- CXCL8 (C-X-C motif chemokine ligand 8)
- MTRR (5-methyltetrahydrofolate-homocysteine methyltransferase reductase)
- H2AX (H2A.X variant histone)
- MTR (5-methyltetrahydrofolate-homocysteine methyltransferase)
- HLA-DRB1 (major histocompatibility complex, class II, DR beta 1)
- NFKB1 (nuclear factor kappa B subunit 1)
- ENO2 (enolase 2)
- MTHFD1 (methylenetetrahydrofolate dehydrogenase, cyclohydrolase and formyltetrahydrofolate synthetase 1)
- WT1 (WT1 transcription factor)
- VDR (vitamin D receptor)
- MAGEA3 (MAGE family member A3)
- IL4 (interleukin 4)
- FGF2 (fibroblast growth factor 2)
- VCAM1 (vascular cell adhesion molecule 1)
- CD44 (CD44 molecule (IN blood group))
- GLI2 (GLI family zinc finger 2)
- CD68 (CD68 molecule)
- TMEM260 (transmembrane protein 260)
- SOCS3 (suppressor of cytokine signaling 3)
- GLI1 (GLI family zinc finger 1)
- BCL2L1 (BCL2 like 1)
- BCL2L11 (BCL2 like 11)
- GSTP1 (glutathione S-transferase pi 1)
- FGFR4 (fibroblast growth factor receptor 4)
- VEGFA (vascular endothelial growth factor A)
- NAT2 (N-acetyltransferase 2)
- NPPB (natriuretic peptide B)
- TNFAIP8 (TNF alpha induced protein 8)
- IRF4 (interferon regulatory factor 4)
- NHLRC1 (NHL repeat containing E3 ubiquitin protein ligase 1)
- NBN (nibrin)
- NOS2 (nitric oxide synthase 2)
- NME1 (NME/NM23 nucleoside diphosphate kinase 1)
- CD40 (CD40 molecule)
- CRY2 (cryptochrome circadian regulator 2)
